HP_MITRAL_ATRESIA
Homo sapiens, MSigDB 2026.2.Hs, Human Phenotype Ontology

Mitral atresia. A congenital defect with failure to open of the mitral valve orifice. [HPO_CONTRIBUTOR:DDD_dbrown]

Exact source: HP:0011560

Members (16):
GJA1, SMARCA4, TRAF7, NKX2-5, GNB2, CCNQ, MCTP2, ZIC3, LRPPRC, UGGT1, NOTCH1, DAW1, SMAD2, PLXND1, MMP21, CIROZ
